early proximal tubule
Mus musculus, Alliance of Genome Resources curated wild-type expression

Identifier: EMAPA:27784
Parent terms: is a renal tubule
Aspect: anatomical structure

Genes expressed here (5):
- Bmp2 (bone morphogenetic protein 2): (TS21, RNA in situ) PMID:9056639
- Bmp7 (bone morphogenetic protein 7): (TS21, RNA in situ) PMID:9056639
- Bmp4 (bone morphogenetic protein 4): (TS21, RNA in situ) PMID:9056639
- Aqp1 (aquaporin 1): (TS21, immunohistochemistry) PMID:40650197
- Bmp3 (bone morphogenetic protein 3): (TS21, RNA in situ) PMID:9056639
